Disease: developmental and epileptic encephalopathy 64
Species: Rattus norvegicus
Database: Alliance of Genome Resources disease annotations
Description: A developmental and epileptic encephalopathy characterized by infantile onset of seizures, severe intellectual disabilities, impaired motor functions, movement disorders, and postnatal microcephaly that has material basis in heterozygous mutation in the RHOBTB2 gene on chromosome 8p21.
Identifier: DOID:0070375
Synonyms: DEE64; early infantile epileptic encephalopathy 64; EIEE64; RHOBTB2-RELATED CONDITION
Parent terms: is a early infantile epileptic encephalopathy; is a autosomal dominant disease; is a developmental and epileptic encephalopathy
Evidence codes: IEA electronic annotation

Associated genes (2):
- Rhobtb1 (Rho-related BTB domain containing 1): implicated via orthology, IEA based on RhoBTB (Dme)
- Rhobtb2 (Rho-related BTB domain containing 2): implicated via orthology, IEA based on RHOBTB2 (Hsa), RhoBTB (Dme)
